# Riluzole

Organism: Homo sapiens
Source: Enrichr library IDG Drug Targets 2022
Set type: protein targets of a drug or compound
Resource: https://drugcentral.org/

Genes (9):
KCNN1 TRPC5 SLC6A2 KCNH2 GRIN3A KCNN2 KCNN3 KCNN4 SCN5A
